GO term: positive regulation of ossification
Species: Homo sapiens
Database: Gene Ontology annotations
Description: Any process that activates or increases the frequency, rate or extent of ossification, the formation of bone or of a bony substance or the conversion of fibrous tissue or of cartilage into bone or a bony substance.
Identifier: GO:0045778
Synonyms: positive regulation of bone biosynthesis; positive regulation of bone formation; up regulation of ossification; up-regulation of ossification; upregulation of ossification
Parent terms: is a regulation of ossification; is a positive regulation of multicellular organismal process
Regulates: positively regulates ossification
Child terms with annotated genes: positive regulation of bone mineralization (41)
Aspect: biological process
Evidence codes: IBA biological aspect of ancestor; IDA direct assay; IEA electronic annotation; IMP mutant phenotype; ISS sequence or structural similarity

Genes annotated directly (10):
- SOX11 (SRY-box transcription factor 11): involved in, IMP PMID:20626275; IEA
- BMPR2 (bone morphogenetic protein receptor type 2): involved in, ISS; IEA
- ZBTB16 (zinc finger and BTB domain containing 16): involved in, IDA PMID:21547890
- PTPN11 (protein tyrosine phosphatase non-receptor type 11): involved in, ISS; IEA
- CCN3 (cellular communication network factor 3): involved in, IDA PMID:38987585; IEA
- PTN (pleiotrophin): involved in, ISS
- NELL1 (neural EGFL like 1): involved in, IBA
- BMP4 (bone morphogenetic protein 4): acts upstream of or within, IDA PMID:14749725
- BMP2 (bone morphogenetic protein 2): acts upstream of or within, IDA PMID:9213002
- WNT5A (Wnt family member 5A): involved in, IMP PMID:20032469

Genes annotated directly: involved in, IEA (7):
- PTH (parathyroid hormone)
- CCN1 (cellular communication network factor 1)
- SETD2 (SET domain containing 2, histone lysine methyltransferase)
- TAC1 (tachykinin precursor 1)
- TACR1 (tachykinin receptor 1)
- ADCY10 (adenylate cyclase 10)
- OXT (oxytocin/neurophysin I prepropeptide)

Further genes annotated to more specific terms (34):
- PKDCC (protein kinase domain containing, cytoplasmic)
- BMPR1B (bone morphogenetic protein receptor type 1B)
- KL (klotho)
- WNT4 (Wnt family member 4)
- BMP6 (bone morphogenetic protein 6)
- ACVR2A (activin A receptor type 2A)
- ACVR1 (activin A receptor type 1)
- OSR1 (odd-skipped related transcription factor 1)
- ATP2B1 (ATPase plasma membrane Ca2+ transporting 1)
- FZD9 (frizzled class receptor 9)
- ADGRV1 (adhesion G protein-coupled receptor V1)
- P2RX7 (purinergic receptor P2X 7)
- SLC8A1 (solute carrier family 8 member A1)
- SLC20A2 (solute carrier family 20 member 2)
- SMAD3 (SMAD family member 3)
- TFAP2A (transcription factor AP-2 alpha)
- OSR2 (odd-skipped related transciption factor 2)
- BMPR1A (bone morphogenetic protein receptor type 1A)
- BMP7 (bone morphogenetic protein 7)
- VDR (vitamin D receptor)
- RXRA (retinoid X receptor alpha)
- TENT5A (terminal nucleotidyltransferase 5A)
- GPM6B (glycoprotein M6B)
- LTF (lactotransferrin)
- ANO6 (anoctamin 6)
- ATRAID (all-trans retinoic acid induced differentiation factor)
- ACTN3 (actinin alpha 3)
- ISG15 (ISG15 ubiquitin like modifier)
- ALOX5 (arachidonate 5-lipoxygenase)
- MEF2C (myocyte enhancer factor 2C)
- TMEM119 (transmembrane protein 119)
- ACVR2B (activin A receptor type 2B)
- RXRB (retinoid X receptor beta)
- FBN2 (fibrillin 2)
